Bronchiectasis
Homo sapiens, Harmonizome dataset HuGE Navigator Gene-Phenotype Associations

A bronchial disease that is a chronic inflammatory condition of one or more bronchi or bronchioles marked by dilatation and loss of elasticity of the walls resulting from damage to the airway wall leading to the formation of small sacs on the bronchial wall and impairment of cilia mobility in the lung. Inflammation of the bronchial wall increases mucus secretion which serves as a breeding ground for bacteria. Bronchiectasis is caused by repeated respiratory infections, immune deficiency disorders, hereditary disorders (cystic fibrosis or primary ciliary dyskinesia), mechanical factors (inhaled object or a lung tumor) or inhaling toxic substances. (Human Disease Ontology, DOID_9563)

Set type: phenotype
Association: gene-phenotype associations by automated GWAS curation
Measurement: genetic association by text-mining

Genes (18):
ADRB2 CFTR CXCR1 HLA-A HLA-B HLA-DQA1 HLA-DQB1 HLA-DRB1 IFNG LTA MMP1 MMP8 MMP9 SERPINA1 TAP1 TAP2 TLR2 TNF
